PMC2118536-jexpmed Jem.20062104 4.xls-MC Vs CC Down Symbols txt-Unnamed 1
Homo sapiens, Enrichr library Rummagene signatures

Study: PMC2118536
Set type: gene sets mined from supplementary tables of open-access papers
Resource: https://rummagene.com/

Labelled down (202):
KLHL5, SERPINA9, GPR160, TSC1, DEPDC1, ARHGDIB, BIK, GCA, MYO1E, SP3, SPI1, NLRC3, PARP1, CTCF, ADD3, PTK2, SLCO4A1, NPAT, PDGFD, DCXR, TCL1A, SGO2, PPP1R1A, SIVA1, CCND3,
PAG1, PRKAR2A, PRKDC, PDS5B, MCM7, SETDB2, LMO2, FABP5P3, RRM1, NIBAN3, ODC1, NIN, CENPC, BLNK, SIT1, IRF8, BARD1, PDXP, PIK3AP1, LIG1, XRCC4, GPR18, SUV39H1, ABR, HDAC7,
CBFB, MARCKSL1, STAG2, CUX1, BMPR1A, DUT, PELI1, RUBCN, APAF1, ITM2B, PRDX6, ATM, CENPE, BTNL9, BCLAF1, RWDD2B, WEE1, IFITM2, SS18L2, FCRL1, FOS, STRBP, PPP2R3B, ASPM, BUB3,
LMNB1, CSF2RB, NFATC1, MAP4K3, ABLIM1, FOXM1, TUBB, RCOR1, MSH2, CENPK, EIF4G3, CCL21, CENPF, RELB, ITGB4, HNRNPM, NSMAF, ICOSLG, ZNF106, CCNA2, ST14, ITSN2, UIMC1, SDCBP, RFC4,
TNFRSF17, BCL6, RCBTB2, PHC2, TLR1, INPP5A, DTX1, UHRF1, CDKN2C, ITGB2, PPP1CC, CCNI, SNX5, RGS13, NFKB2, FCRL2, TERT, CD2BP2, ELF1, TBXT, PYGO2, KIF15, LCK, CXCR4, INPP5D,
PTPN18, FCRLA, GNAI3, SORL1, IKBKE, MKI67, NUP153, PTPN6, FAM3C, LHFPL2, LIMK1, TACC3, FCRL3, LY86, SOD1, ZFP36L1, TOX, VHL, STK38, MX1, PPP6R1, PCSK7, EYA3, PTX3, G2E3,
NEK2, ZFP36, SMARCA4, FABP5, BUB1B, HHEX, MAPRE2, ZBTB44, POU2F2, RBBP4, CR2, IFITM3, MYBL1, DDX17, PLK1, IRAG2, MX2, CDC7, COX7C, DEK, PTBP1, BCL11A, SHMT2, CRBN, EPS15L1,
HRK, IMPDH2, CBS, SETD7, IQSEC1, HBS1L, SGK1, CD9, POLE3, RIPOR2, UBE2C, POLE, QPCT, PTEN, PKMYT1, FCRL5, CPNE5, HTR3A, MIS18BP1, ITPR3, FBXO25, NEIL1, UNG, RFC1, CDC27,
CDT1, DCK
